Organism: Mus musculus
Source: Gene Ontology annotations
Aspect: biological process
Evidence codes: IDA direct assay; IMP mutant phenotype

Genes annotated directly (4):
- Nudt9 (nudix hydrolase 9): acts upstream of or within, IDA PMID:11825615
- Ampd3 (adenosine monophosphate deaminase 3): involved in, IMP PMID:28746349
- Nt5e (5' nucleotidase, ecto): involved in, IMP PMID:20430891; IMP PMID:28746349
- Entpd1 (ectonucleoside triphosphate diphosphohydrolase 1): involved in, IMP PMID:17502665

Further genes annotated to more specific terms (59):
- Gapdhrt2 (glyceraldehyde-3-phosphate dehydrogenase, retrotransposed 2)
- Lipa (lipase A, lysosomal acid type)
- Xpo4 (exportin 4)
- Khk (ketohexokinase)
- Aldoart2 (aldolase 1 A, retrogene 2)
- Gapdhs (glyceraldehyde-3-phosphate dehydrogenase, spermatogenic)
- Gpr87 (G protein-coupled receptor 87)
- Foxk2 (forkhead box K2)
- Fabp1 (fatty acid binding protein 1, liver)
- Bcl2l13 (BCL2 like 13)
- Enpp1 (ectonucleotide pyrophosphatase/phosphodiesterase 1)
- Pgk2 (phosphoglycerate kinase 2)
- Ucp2 (uncoupling protein 2 (mitochondrial, proton carrier))
- Fkrp (fukutin related protein)
- Galt (galactose-1-phosphate uridyl transferase)
- Hk3 (hexokinase 3)
- Gpi1 (glucose-6-phosphate isomerase 1)
- Hkdc1 (hexokinase domain containing 1)
- Gck (glucokinase)
- Ran (RAN, member RAS oncogene family)
- Ep300 (E1A binding protein p300)
- Tkfc (triokinase, FMN cyclase)
- Aldob (aldolase B, fructose-bisphosphate)
- Eno2 (enolase 2, gamma neuronal)
- Aldoc (aldolase C, fructose-bisphosphate)
- Pfkp (phosphofructokinase, platelet)
- Hk2 (hexokinase 2)
- Pgam2 (phosphoglycerate mutase 2)
- Pgk1 (phosphoglycerate kinase 1)
- Hk1 (hexokinase 1)
- Pfkfb4 (6-phosphofructo-2-kinase/fructose-2,6-biphosphatase 4)
- Eno4 (enolase 4)
- Mfsd8 (major facilitator superfamily domain containing 8)
- Pkm (pyruvate kinase, muscle)
- Col6a1 (collagen, type VI, alpha 1)
- Mpi (mannose phosphate isomerase)
- Pfkm (phosphofructokinase, muscle)
- Sirt6 (sirtuin 6)
- Pfkl (phosphofructokinase, liver, B-type)
- Pfkfb2 (6-phosphofructo-2-kinase/fructose-2,6-biphosphatase 2)
- Pfkfb1 (6-phosphofructo-2-kinase/fructose-2,6-biphosphatase 1)
- Galk1 (galactokinase 1)
- Eno3 (enolase 3, beta muscle)
- Gale (galactose-4-epimerase, UDP)
- Adpgk (ADP-dependent glucokinase)
- Eno1 (enolase 1, alpha non-neuron)
- Tpi1 (triosephosphate isomerase 1)
- Gapdh (glyceraldehyde-3-phosphate dehydrogenase)
- Mttp (microsomal triglyceride transfer protein)
- Pklr (pyruvate kinase liver and red blood cell)
- Gapdhrt (glyceraldehyde-3-phosphate dehydrogenase, retrotransposed)
- Hspa12a (heat shock protein family A (Hsp70) member 12A)
- Aldoa (aldolase A, fructose-bisphosphate)
- Bpgm (2,3-bisphosphoglycerate mutase)
- Pfkfb3 (6-phosphofructo-2-kinase/fructose-2,6-biphosphatase 3)
- Foxk1 (forkhead box K1)
- Yap1 (yes-associated protein 1)
- Rasl2-9 (RAS-like, family 2, locus 9)
- Pgam1 (phosphoglycerate mutase 1)

GO term: ADP catabolic process
The chemical reactions and pathways resulting in the breakdown of ADP, adenosine 5'-diphosphate.
Identifier: GO:0046032
Synonyms: ADP breakdown; ADP catabolism; ADP degradation
Parent terms: is a purine ribonucleotide catabolic process; is a purine ribonucleoside diphosphate catabolic process; is a ADP metabolic process
Child terms with annotated genes: glycolytic process (59)
